Organism: Gallus gallus
Source: Gene Ontology annotations
Aspect: biological process
Evidence codes: IBA biological aspect of ancestor; IEA electronic annotation

Genes annotated directly (1):
- TRPA1 (transient receptor potential cation channel subfamily A member 1): involved in, IBA

Genes annotated directly: involved in, IEA (4):
- GRIN1 (glutamate ionotropic receptor NMDA type subunit 1)
- GRIN2B (glutamate ionotropic receptor NMDA type subunit 2B)
- GRIN2C (glutamate ionotropic receptor NMDA type subunit 2C)
- TRPM2 (transient receptor potential cation channel subfamily M member 2)

Further genes annotated to more specific terms (48):
- A0A8V0X7R9
- CACNA1C (calcium voltage-gated channel subunit alpha1 C)
- CACNA1D (calcium voltage-gated channel subunit alpha1 D)
- CACNA1E (calcium voltage-gated channel subunit alpha1 E)
- CACNA1G (calcium voltage-gated channel subunit alpha1 G)
- CACNA1H (calcium voltage-gated channel subunit alpha1 H)
- CACNA1I (calcium voltage-gated channel subunit alpha1 I)
- CACNA1S (calcium voltage-gated channel subunit alpha1 S)
- CHERP (calcium homeostasis endoplasmic reticulum protein)
- ERO1A (endoplasmic reticulum oxidoreductase 1 alpha)
- GHITM (growth hormone inducible transmembrane protein)
- GP5 (glycoprotein V platelet)
- GP9 (glycoprotein IX platelet)
- IBTK (inhibitor of Bruton tyrosine kinase)
- ITPR1 (inositol 1,4,5-trisphosphate receptor type 1)
- ITPR2 (inositol 1,4,5-trisphosphate receptor type 2)
- ITPR3 (inositol 1,4,5-trisphosphate receptor type 3)
- LCK (LCK proto-oncogene, Src family tyrosine kinase)
- LETM1 (leucine zipper and EF-hand containing transmembrane protein 1)
- LOC101748756 (ryanodine receptor 1-like)
- PIBPPDD4L (phospholipase C, delta 4)
- PLCB1 (phospholipase C beta 1)
- PLCB2 (phospholipase C beta 2)
- PLCE1 (phospholipase C epsilon 1)
- PLCG1 (phospholipase C gamma 1)
- PLCG1L (phospholipase C gamma 1 like)
- PLCG2 (phospholipase C gamma 2)
- PLCH1 (phospholipase C eta 1)
- PLCH2 (phospholipase C eta 2)
- PLCL1 (phospholipase C like 1)
- PLCL2 (phospholipase C like 2)
- PTPRC (protein tyrosine phosphatase, receptor type C)
- RYR2 (ryanodine receptor 2)
- RYR3 (ryanodine receptor 3)
- SLC24A1 (solute carrier family 24 member 1)
- SLC24A2 (solute carrier family 24 member 2)
- SLC24A4 (solute carrier family 24 member 4)
- SLC8B1 (solute carrier family 8 member B1)
- TMEM38A (transmembrane protein 38A)
- TMEM38B (transmembrane protein 38B)
- TPCN2 (two pore segment channel 2)
- TRDN (triadin)
- TRPM1 (transient receptor potential cation channel subfamily M member 1)
- TRPV1 (transient receptor potential cation channel subfamily V member 1)
- TRPV2 (transient receptor potential cation channel subfamily V member 2)
- TRPV3 (transient receptor potential cation channel subfamily V member 3)
- TRPV4 (transient receptor potential cation channel subfamily V member 4)
- TRPV6 (transient receptor potential cation channel, subfamily V, member 6)

GO term: calcium ion transmembrane import into cytosol
A process in which a calcium ion is transported from one side of a membrane to the other into the cytosol by means of some agent such as a transporter or pore.
Identifier: GO:0097553
Parent terms: is a calcium ion transmembrane transport
Child terms with annotated genes: release of sequestered calcium ion into cytosol (34); calcium ion transport into cytosol (3); calcium ion import across plasma membrane (15)
